Organism: Homo sapiens
Source: Rat Genome Database disease ontology annotations
Evidence codes: EXP inferred from experiment; IAGP association of genotype and phenotype; ISS sequence or structural similarity

Genes annotated directly (1):
- RPS6KA3 (ribosomal protein S6 kinase A3): EXP from CTD PMID:21488662; IAGP from ClinVar; IAGP from OMIM; 13 more

Disease: Coffin-Lowry syndrome
A syndrome that is characterized by skeletal malformations, growth retardation, hearing deficit, paroxysmal movement disorders, and cognitive impairment in affected males and some carrier females, and has material basis in mutation in the RSK2 gene on chromosome Xp22.
Identifier: DOID:3783
Synonyms: CLS; Coffin syndrome; mental retardation with osteocartilaginous abnormalities
Parent terms: is a X-linked dominant disease; is a syndrome; is a X-Linked Intellectual Developmental Disorders
